delayed cellular replicative senescence
Mus musculus, Mouse Genome Informatics, Mammalian Phenotype annotations of single-gene genotypes

slower progression of the process in which a cell progresses from its inception to the end of its lifespan, which occurs as the cell continues cycles of growth and division

Identifier: MP:0008009
Synonyms: late senescence
Parent terms: is a abnormal cellular replicative senescence

Genes whose perturbation gives this phenotype (11):
- Cdkn1a (cyclin dependent kinase inhibitor 1A): Cdkn1a<tm1Tyj>/Cdkn1a<tm1Tyj> PMID:11551927
- Cdkn2a (cyclin dependent kinase inhibitor 2A): Cdkn2a<tm1Rdp>/Cdkn2a<tm1Rdp> PMID:11551927
- Dino (damage induced long noncoding RNA): Dino<tm2.1Hyc>/Dino<tm2.1Hyc> PMID:27668660
- Ing1 (inhibitor of growth family, member 1): Ing1<Gt(F066C08)Irpa>/Ing1<Gt(F066C08)Irpa> PMID:17693408
- Mapkapk5 (MAP kinase-activated protein kinase 5): Mapkapk5<tm1Pqs>/Mapkapk5<tm1Pqs> PMID:17254968; Mapkapk5<tm1Pqs>/Mapkapk5<+> PMID:17254968
- Mtf2 (metal response element binding transcription factor 2): Mtf2<Gt(U3Betageo)1Ruiz>/Mtf2<Gt(U3Betageo)1Ruiz> PMID:21059868; Mtf2<tm1.1Hko>/Mtf2<tm1.1Hko> PMID:21059868
- Nono (non-POU-domain-containing, octamer binding protein): Nono<Gt(YHA266)Byg>/Y PMID:23267082
- Pcbp4 (poly(rC) binding protein 4): Pcbp4<Gt(D136D11)Wrst>/Pcbp4<Gt(D136D11)Wrst> PMID:26915821
- Sirt2 (sirtuin 2): Sirt2<tm1.1Cxd>/Sirt2<tm1.1Cxd> PMID:22014574
- Smurf2 (SMAD specific E3 ubiquitin protein ligase 2): Smurf2<Gt(RRA098)Byg>/Smurf2<Gt(RRA098)Byg> PMID:22552287; Smurf2<Gt(RRA098)Byg>/Smurf2<+> PMID:22552287
- Trp53 (transformation related protein 53): Trp53<tm1Brd>/Trp53<tm1Brd> PMID:21127973; Trp53<tm2.1Snj>/Trp53<tm2.1Snj> PMID:21127973; Trp53<tm2.1Wgu>/Trp53<tm2.1Wgu> PMID:22682249
